Coagulation factor XIII (F13B)
Therapeutic Target Database, clinical trial target

Gene: F13B
Synonyms: F13B
Class: Acyltransferase
Function: Factor XIII is activated by thrombin and calcium ion to a transglutaminase that catalyzes the formation of gamma-glutamyl- epsilon-lysine cross-links between fibrin chains, thus stabilizing the fibrin clot. Also cross-link alpha-2-plasmin inhibitor, or fibronectin, to the alpha chains of fibrin.

Drugs by highest clinical status
Phase 3: NN1841 (modulator); NN8717 (modulator)
Terminated: Tridegin (modulator)
